# trans-golgi network

Organism: Homo sapiens
Source: Harmonizome dataset LOCATE Curated Protein Localization Annotations
Set type: cellular component
Association: protein-cellular component associations from low-throughput or high-throughput protein localization assays
Measurement: association by data aggregation

The network of interconnected tubular and cisternal structures located within the Golgi apparatus on the side distal to the endoplasmic reticulum, from which secretory vesicles emerge. The trans-Golgi network is important in the later stages of protein secretion where it is thought to play a key role in the sorting and targeting of secreted proteins to the correct destination. (Gene Ontology, GO_0005802)

Genes (9):
NAGPA AP1G1 PACS1 STX6 ROCK1 SLC9A7 STAB1 RND3 MGAT3

Link: http://locate.imb.uq.edu.au/searchpages/HumanGO:0005802.shtml
